# ZKSCAN7 (zinc finger with KRAB and SCAN domains 7)

Organism: Homo sapiens
Source: ChEA3 tissue library, endocrine glands
Content: genes co-expressed with the factor in samples of this tissue

Co-expressed genes (299):
BRMS1L, FAM86B1, AGAP13P, CH17-13I23.3, MRPS31, RP11-848G14.2, HMGN2P3, RANP5, PPIAP32, YWHAEP7, RPL23AP32, RPL18AP8, FAM220CP, SAXO2, POMT1, CALM2P3, HSPA8P16, RP11-1305N21.3, RPS6P22, TAF9BP1, AP000361.2, RP11-819M15.2, CTC-281F24.2, AP000797.2, RP11-618N24.1,
RPL31P33, VILL, RP11-177A2.5, CSNK1A1P1, METTL21EP, RP11-323I15.3, RAC1P5, ARPC3P2, LRRC55, RP11-10G12.2, MT1H, RP11-241F15.7, RPL23AP8, CWC15, RPL17P43, RPL23AP18, NACA2, RP11-256G5.1, PPIAP6, RPF2P1, ALDOAP1, RP11-159D12.5, OR5AK1P, EFHB, AC105399.2,
RP11-337A23.5, RP11-23F23.3, NDUFAF4P3, RPL31P63, PGAM3P, CPA2, RP11-259P15.3, CTC-260E6.9, GAGE2A, EIF1P3, GAGE12F, GAGE12G, RBMS1P1, RP11-259P6.3, HIGD1C, HMGB1P44, OR13G1, KCTD9P1, GOLGA6L11P, EDDM3B, RP11-107C16.2, MT2P1, MTCYBP19, GAGE13, RP5-867C24.1,
RP3-509I19.1, RP11-283C24.2, RPS10P16, PCMTD1P1, KB-1562D12.3, CTD-2347I17.1, RP11-216N21.2, CTNNA3, GAGE2E, SINHCAFP2, HSPE1P1, AC254788.1, RPL17P1, PGBD4P8, ATP5MGP5, BARHL1, RP11-534L6.3, PTP4A1P4, RP11-61G24.1, RP11-126O22.10, KRTAP3-1, DYNLL1P6, PPIAP3, RPL23AP6, NDUFB9P2,
MT1HL1, SUB1P3, RAC1P3, MARCHF11, DPPA5, RPL38P4, TRAF6P1, RP11-244N20.7, DDX11L16, H3P44, RPL11P5, CTD-2265D6.2, AC092642.1, MT1B, RP11-269C4.1, KB-1090H4.2, SLC39A5, CTD-2014N11.1, LGALS7, RPS26P54, AZU1, SLC25A3P1, RP11-365F18.1, RPS13P2, RP11-53I6.1,
RP11-302I18.1, PRTN3, STON1-GTF2A1L, SAMD7, SOAT2, SPRR2D, SCGB2A1, RP11-768G7.1, ACRV1, PPIAP33, RBM4B, RP11-507K13.6, SPRR2A, LHX5, ATP5MGP2, MED4, RPL5P27, CRHR1, RP11-445N18.3, AC104978.1, RP11-764I5.1, RP11-2J18.1, RP11-157L10.1, EIF3KP1, RPS2P48,
RP11-345P4.6, ZBTB8OSP2, FMO4, RP11-460G11.2, FBXO40, RP11-480N24.4, AP000354.2, ARMC2, RP11-112N23.1, RPL7P15, ELOA, AC072061.2, CELA3B, RPL23AP80, FAM220BP, RPS27P27, RP11-476M19.1, ZNF765, RP11-201K10.3, RP11-671E7.1, RP11-463H24.1, RP11-367E12.4, CMC1, DPAGT1, ZNF438,
FBXW10B, PHACTR2P1, OSGEPL1, RP3-467N11.2, CXXC1P1, DBIL5P2, RP1-34B20.4, RP11-299L17.1, RP3-415N12.1, OGFOD2, RPS20P14, RP11-448N11.2, CTD-2022H16.3, RP11-275I14.2, ABCG5, RP11-448G4.2, RP11-163G10.2, RPS15AP38, TRIAP1, NAT2, SNRPCP20, RPL23AP91, RPS2P44, RPS15AP40, RPL23AP96,
RP11-405A12.1, GAGE1, ESRRAP2, POLR1H, CTC-505O3.1, NAP1L4P3, BDKRB1, CTB-147C22.3, GDF5, RP11-296O14.1, ACKR4, CTC-278L1.1, FBH1, HHLA2, NDUFB10P1, POU5F1B, HSPA8P9, AC104306.1, OR2J3, RPL32P28, FAM86C2P, AC009517.2, RPL7P58, RP11-260N14.1, WHAMMP2,
RP11-631M6.2, AGAP12P, AOX2P, ECT2L, ANOS2P, OVOS2P, RP11-297B17.2, CYP2D7, HSPE1P9, HSPE1P18, ASB8, RPL7P39, AGAP4, HSPB1P1, RPS27L, RP4-796I17.5, UBA52P5, POLR2F, RP11-241F15.1, UQCRBP1, RP11-1029M24.1, CCDC81, EMBP1, NKX1-2, EXOC3L1,
COX7A2P2, RP11-120B7.1, PSMC1P9, ANGPTL6, RPL35AP21, PPP1R14BP3, HNRNPCP6, RPL31P49, ATP5MC1P7, ARHGAP42, RPL23AP3, HMGN2P32, RP11-162A23.5, AC079922.2, MTCYBP16, RP11-259F16.3, DHX9P1, COL24A1, AC004076.7, COX4I1P1, CCDC28A, UBBP2, DRAM2, POF1B, AC004692.5,
MAD2L1BP, RP11-133K1.1, SLC35G5, ALDOC, RP11-543B16.1, RPS10P27, RMND1, RPL5P30, NAP1L1P3, RP5-988G15.1, GAPDHP66, ABCB6, RP11-849F2.10, RPL36AP40, RP11-497H16.7, LILRB3, BMS1P1, RP11-428G5.7, CTA-253N17.1, DNAJB7, CTD-2521M24.13, SPRR2F, CHRFAM7A, RP11-587D21.1
